GO term: single-species biofilm formation on inanimate substrate
Species: Escherichia coli K-12
Database: Gene Ontology annotations
Description: A process in which microorganisms of the same species attach to and grow on an inanimate surface such as a rock or pipe, and produce extracellular polymers that facilitate attachment and matrix formation, resulting in an alteration in the phenotype of the organisms with respect to growth rate and gene transcription.
Identifier: GO:0044011
Parent terms: is a single-species submerged biofilm formation
Aspect: biological process
Evidence codes: IMP mutant phenotype

Genes annotated directly (8):
- yhcN (DUF1471 domain-containing stress-induced protein YhcN): acts upstream of or within, IMP PMID:19919618
- ydeI (BOF family protein YdeI): acts upstream of or within, IMP PMID:19919618
- yjaA (stress response protein): acts upstream of or within, IMP PMID:19919618
- ygiW (BOF family protein YgiW): acts upstream of or within, IMP PMID:19919618
- rcsB (DNA-binding transcriptional activator RcsB): involved in, IMP PMID:14651646
- yodD (stress-induced protein): acts upstream of or within, IMP PMID:19919618
- ackA (acetate kinase): involved in, IMP PMID:12753190
- ychH (stress-induced protein): acts upstream of or within, IMP PMID:19919618
